Znf C2H2
Homo sapiens, Enrichr library Pfam InterPro Domains

Set type: genes whose proteins contain a domain or belong to a family
Resource: ftp://ftp.ebi.ac.uk/pub/databases/interpro/

Genes (594):
ADNP, AEBP2, ATF2, ATF7, BCL11A, BCL11B, BCL6, BCL6B, BNC1, BNC2, CHAMP1, CTCF, CTCFL, DNAJC21, DPF2, DZIP1, DZIP1L, E4F1, EGR1, EGR2, EGR3, EGR4, FEZF2, FIZ1, GFI1,
GFI1B, GLI1, GLI3, GLI4, GLIS1, GLIS2, GLIS3, GTF3A, GZF1, HIC2, HINFP, HIVEP1, HIVEP2, HIVEP3, IKZF1, IKZF2, IKZF3, IKZF4, IKZF5, INSM1, INSM2, IPR007087, KCMF1, KLF1, KLF10,
KLF11, KLF12, KLF13, KLF14, KLF15, KLF16, KLF17, KLF2, KLF3, KLF4, KLF5, KLF6, KLF7, KLF8, KLF9, LOC100131017, MAZ, MECOM, MTF1, MYNN, MZF1, NUFIP1, OSR1, OSR2, OVOL1,
OVOL2, PATZ1, PEG3, PHF20, PLAG1, PLAGL1, PLAGL2, POGZ, PRDM1, PRDM10, PRDM12, PRDM13, PRDM14, PRDM15, PRDM16, PRDM2, PRDM4, PRDM5, PRDM7, PRDM8, RBAK, REPIN1, REST, RLF, RREB1,
SALL1, SALL2, SALL4, SCRT1, SCRT2, SLC2A4RG, SNAI1, SNAI2, SNAI3, SP1, SP2, SP3, SP4, SP5, SP6, SP7, SP8, TRERF1, TRPS1, TSHZ1, TSHZ2, TSHZ3, VEZF1, WIZ, WT1,
YY1, YY2, ZBTB1, ZBTB10, ZBTB12, ZBTB14, ZBTB16, ZBTB17, ZBTB18, ZBTB2, ZBTB20, ZBTB21, ZBTB22, ZBTB24, ZBTB25, ZBTB26, ZBTB3, ZBTB32, ZBTB33, ZBTB34, ZBTB35, ZBTB37, ZBTB38, ZBTB39, ZBTB4,
ZBTB40, ZBTB41, ZBTB43, ZBTB44, ZBTB45, ZBTB47, ZBTB48, ZBTB49, ZBTB5, ZBTB6, ZBTB7A, ZBTB7B, ZBTB7C, ZBTB9, ZEB1, ZEB2, ZFAT, ZFHX3, ZFHX4, ZFP1, ZFP14, ZFP2, ZFP28, ZFP3, ZFP30,
ZFP37, ZFP41, ZFP42, ZFP64, ZFP69, ZFP69B, ZFP82, ZFP90, ZFP91, ZFPM1, ZFPM2, ZFX, ZFY, ZIC1, ZIC2, ZIC3, ZIC4, ZIC5, ZIK1, ZIM2, ZIM3, ZKSCAN1, ZKSCAN2, ZKSCAN3, ZKSCAN4,
ZKSCAN5, ZKSCAN7, ZKSCAN8, ZMAT1, ZNF10, ZNF101, ZNF106, ZNF107, ZNF114, ZNF117, ZNF121, ZNF133, ZNF135, ZNF136, ZNF14, ZNF140, ZNF141, ZNF142, ZNF143, ZNF146, ZNF148, ZNF154, ZNF157, ZNF16, ZNF160,
ZNF165, ZNF169, ZNF174, ZNF175, ZNF177, ZNF18, ZNF180, ZNF181, ZNF182, ZNF184, ZNF189, ZNF19, ZNF195, ZNF197, ZNF2, ZNF20, ZNF200, ZNF202, ZNF205, ZNF208, ZNF212, ZNF213, ZNF214, ZNF215, ZNF217,
ZNF219, ZNF22, ZNF221, ZNF222, ZNF224, ZNF225, ZNF226, ZNF227, ZNF229, ZNF23, ZNF230, ZNF232, ZNF233, ZNF234, ZNF235, ZNF236, ZNF239, ZNF24, ZNF248, ZNF25, ZNF250, ZNF254, ZNF256, ZNF260, ZNF263,
ZNF264, ZNF266, ZNF268, ZNF271P, ZNF274, ZNF276, ZNF277, ZNF280D, ZNF281, ZNF282, ZNF284, ZNF286A, ZNF296, ZNF3, ZNF300, ZNF311, ZNF319, ZNF32, ZNF320, ZNF322, ZNF322P1, ZNF324, ZNF324B, ZNF329, ZNF331,
ZNF333, ZNF334, ZNF335, ZNF337, ZNF33A, ZNF33B, ZNF343, ZNF345, ZNF347, ZNF35, ZNF350, ZNF354A, ZNF354B, ZNF354C, ZNF358, ZNF362, ZNF366, ZNF367, ZNF37A, ZNF382, ZNF383, ZNF384, ZNF391, ZNF394, ZNF395,
ZNF396, ZNF397, ZNF398, ZNF404, ZNF407, ZNF408, ZNF41, ZNF410, ZNF414, ZNF415, ZNF416, ZNF417, ZNF418, ZNF419, ZNF420, ZNF423, ZNF425, ZNF426, ZNF43, ZNF430, ZNF431, ZNF432, ZNF433, ZNF436, ZNF438,
ZNF439, ZNF44, ZNF440, ZNF442, ZNF443, ZNF444, ZNF445, ZNF446, ZNF449, ZNF45, ZNF451, ZNF454, ZNF460, ZNF461, ZNF467, ZNF468, ZNF469, ZNF470, ZNF471, ZNF473, ZNF479, ZNF48, ZNF480, ZNF483, ZNF484,
ZNF485, ZNF488, ZNF490, ZNF491, ZNF492, ZNF493, ZNF496, ZNF497, ZNF500, ZNF501, ZNF502, ZNF507, ZNF510, ZNF511, ZNF512, ZNF512B, ZNF514, ZNF516, ZNF518A, ZNF518B, ZNF519, ZNF521, ZNF524, ZNF526, ZNF528,
ZNF529, ZNF530, ZNF532, ZNF536, ZNF540, ZNF544, ZNF546, ZNF547, ZNF548, ZNF549, ZNF551, ZNF552, ZNF554, ZNF555, ZNF556, ZNF557, ZNF558, ZNF559, ZNF560, ZNF561, ZNF562, ZNF563, ZNF564, ZNF565, ZNF566,
ZNF567, ZNF568, ZNF569, ZNF57, ZNF570, ZNF571, ZNF572, ZNF573, ZNF574, ZNF575, ZNF576, ZNF577, ZNF578, ZNF579, ZNF580, ZNF581, ZNF582, ZNF583, ZNF584, ZNF585A, ZNF585B, ZNF587, ZNF589, ZNF592, ZNF594,
ZNF596, ZNF597, ZNF599, ZNF600, ZNF605, ZNF606, ZNF610, ZNF611, ZNF613, ZNF614, ZNF615, ZNF618, ZNF619, ZNF620, ZNF621, ZNF623, ZNF625, ZNF627, ZNF628, ZNF629, ZNF630, ZNF639, ZNF641, ZNF644, ZNF648,
ZNF649, ZNF652, ZNF653, ZNF654, ZNF655, ZNF658, ZNF658B, ZNF660, ZNF662, ZNF664, ZNF667, ZNF668, ZNF669, ZNF670, ZNF671, ZNF672, ZNF674, ZNF676, ZNF677, ZNF678, ZNF680, ZNF682, ZNF683, ZNF687, ZNF689,
ZNF69, ZNF691, ZNF692, ZNF696, ZNF697, ZNF699, ZNF7, ZNF70, ZNF700, ZNF701, ZNF704, ZNF705A, ZNF707, ZNF709, ZNF71, ZNF710, ZNF713, ZNF714, ZNF718, ZNF740, ZNF746, ZNF75A, ZNF76, ZNF761, ZNF764,
ZNF766, ZNF768, ZNF77, ZNF770, ZNF771, ZNF772, ZNF773, ZNF774, ZNF775, ZNF776, ZNF777, ZNF778, ZNF780B, ZNF782, ZNF784, ZNF785, ZNF786, ZNF787, ZNF789, ZNF79, ZNF791, ZNF792, ZNF793, ZNF799, ZNF8,
ZNF80, ZNF800, ZNF808, ZNF81, ZNF813, ZNF821, ZNF823, ZNF826P, ZNF827, ZNF829, ZNF831, ZNF833P, ZNF835, ZNF836, ZNF837, ZNF84, ZNF843, ZNF845, ZNF846, ZNF91, ZNF92, ZNF93, ZNF99, ZSCAN10, ZSCAN16,
ZSCAN18, ZSCAN2, ZSCAN21, ZSCAN22, ZSCAN23, ZSCAN25, ZSCAN26, ZSCAN29, ZSCAN30, ZSCAN31, ZSCAN32, ZSCAN4, ZSCAN5A, ZSCAN5B, ZSCAN5C, ZSCAN9, ZXDA, ZXDB, ZXDC
